# KIAA2022

Organism: Homo sapiens
Source: miEAA, NPInter mature

microRNAs (13):
- hsa-miR-125b-2-3p
- hsa-miR-16-2-3p
- hsa-miR-195-3p
- hsa-miR-27a-3p
- hsa-miR-27b-3p
- hsa-miR-338-3p
- hsa-miR-379-3p
- hsa-miR-410-3p
- hsa-miR-411-3p
- hsa-miR-513b-5p
- hsa-miR-532-3p
- hsa-miR-605-5p
- hsa-miR-802
